Gene set: cuboidal
Species: Homo sapiens
Database: Harmonizome dataset GeneRIF Biological Term Annotations
Set type: biological term
Association: gene-biological term associations from literature-supported statements describing functions of genes
Measurement: association by literature curation

Genes (10):
AR, AXIN1, CDH1, CLU, CTNNB1, CTNND1, HGF, MYC, SULT2B1, TP53
